Transcription factor: ZNF83 (zinc finger protein 83) (part 3 of 3)
Species: Homo sapiens
Database: TFLink, small- and large-scale evidence

Targets, continued:
RBM27, RBM28, RBM33, RBM34, RBM39, RBM41, RBM42, RBM45, RBM47, RBM4B, RBM5, RBM6, RBM8A, RBMS2, RBMX, RBPJ, RBPMS, RBSN, RC3H2, RCAN1, RCAN3, RCBTB1, RCBTB2, RCC1, RCC1L,
RCC2, RCCD1, RCL1, RCOR1, RCOR3, RD3L, RDH10, RDH11, RDH13, RDH14, RDH5, RDM1, RECQL, RECQL5, REEP3, REEP5, REEP6, REL, RELA, RELB, RELCH, RELL1, REPIN1, REPS2, RER1,
RERE, RESF1, REST, RETREG1, RETREG2, RETSAT, REV3L, REX1BD, REXO1, REXO2, REXO4, RFC1, RFC2, RFC3, RFC4, RFC5, RFESD, RFFL, RFK, RFT1, RFWD3, RFX1, RFX2, RFX3, RGL1,
RGL2, RGMB, RGS12, RGS16, RGS19, RGS2, RGS20, RGS3, RGS5, RGS9, RGS9BP, RHBDD1, RHBDD2, RHBDF1, RHBDF2, RHBDL1, RHBG, RHCG, RHEB, RHNO1, RHOA, RHOBTB3, RHOC, RHOD, RHOF,
RHOQ, RHOV, RIBC1, RIBC2, RIC8A, RIC8B, RICTOR, RIF1, RIGI, RILP, RILPL2, RIMKLB, RIMOC1, RIMS3, RIN1, RIN2, RIN3, RIOK1, RIOK2, RIOX2, RIPK1, RIPK4, RIPOR1, RITA1, RLF,
RLIG1, RLIM, RMC1, RMDN1, RMI1, RMND1, RNASE4, RNASEH1, RNASEH2A, RNASEH2B, RNASEH2C, RNASEK, RNASEK-C17orf49, RNASEL, RND1, RND3, RNF10, RNF11, RNF111, RNF113A, RNF115, RNF121, RNF123, RNF126, RNF13,
RNF130, RNF135, RNF138, RNF139, RNF14, RNF141, RNF145, RNF146, RNF149, RNF167, RNF170, RNF181, RNF186, RNF187, RNF19A, RNF2, RNF20, RNF207, RNF214, RNF215, RNF216, RNF217, RNF220, RNF24, RNF25,
RNF26, RNF31, RNF34, RNF38, RNF39, RNF40, RNF43, RNF5, RNF7, RNF8, RNFT1, RNFT2, RNGTT, RNH1, RNMT, RNPC3, RNPEP, RNPEPL1, RNPS1, ROBO3, ROCK1, ROCK2, ROPN1L, ROR1, RPA1,
RPA2, RPAP1, RPAP2, RPAP3, RPF1, RPF2, RPGR, RPGRIP1L, RPH3A, RPH3AL, RPIA, RPL10A, RPL11, RPL12, RPL13, RPL13A, RPL15, RPL17, RPL17-C18orf32, RPL18, RPL18A, RPL19, RPL21, RPL22, RPL22L1,
RPL23, RPL23A, RPL24, RPL26, RPL26L1, RPL27, RPL27A, RPL28, RPL29, RPL3, RPL32, RPL34, RPL35, RPL36, RPL37, RPL37A, RPL38, RPL39L, RPL4, RPL41, RPL5, RPL6, RPL7, RPL7A, RPL7L1,
RPL8, RPL9, RPLP0, RPLP2, RPN1, RPN2, RPP14, RPP30, RPP38, RPP40, RPRD1A, RPRD1B, RPS11, RPS12, RPS13, RPS14, RPS15, RPS15A, RPS16, RPS18, RPS19, RPS19BP1, RPS2, RPS20, RPS21,
RPS23, RPS24, RPS25, RPS26, RPS27, RPS28, RPS3, RPS3A, RPS4X, RPS4Y1, RPS6, RPS6KA5, RPS6KB2, RPS6KC1, RPS7, RPS8, RPSA, RPTOR, RPUSD2, RRAGA, RRAGB, RRAGC, RRAS, RRAS2, RRBP1,
RREB1, RRM1, RRM2B, RRN3, RRP1, RRP12, RRP8, RRP9, RSAD2, RSBN1, RSF1, RSL1D1, RSL24D1, RSPH1, RSPH3, RSPH4A, RSPRY1, RSRC1, RSRP1, RSU1, RTCA, RTCB, RTEL1, RTEL1-TNFRSF6B, RTF1,
RTF2, RTN2, RTN4, RTN4IP1, RTRAF, RTTN, RUBCN, RUFY1, RUFY3, RUMY1, RUNDC1, RUNDC3B, RUNX2, RUSC1, RUSC2, RUSF1, RUVBL1, RUVBL2, RWDD1, RWDD2B, RWDD4, RXFP4, RXRA, RXRB, RYR3,
S100A10, S100A11, S100A14, S100A16, S100A2, S100A3, S100A4, S100P, S100PBP, SAAL1, SAC3D1, SACK1B, SACK1D, SACK1E, SACK1G, SACK1H, SACM1L, SAE1, SAFB, SAFB2, SAMD4A, SAMD4B, SAMD5, SAMD9, SAMM50,
SAMTOR, SAP18, SAP30, SAP30BP, SAP30L, SAPCD2, SAR1B, SARAF, SARM1, SARS2, SART1, SASH1, SASS6, SAT1, SAT2, SATB2, SAV1, SAXO1, SAXO5, SAXO6, SAYSD1, SBK1, SCAF1, SCAF11, SCAI,
SCAMP1, SCAMP2, SCAMP4, SCAMP5, SCAP, SCAPER, SCARB1, SCARB2, SCARF2, SCCPDH, SCD, SCFD1, SCG3, SCGN, SCIN, SCLT1, SCLY, SCML1, SCN3A, SCN4B, SCN5A, SCN8A, SCN9A, SCNM1, SCNN1A,
SCO2, SCOC, SCP2, SCPEP1, SCRIB, SCRT1, SCUBE2, SCYGR10, SCYL3, SDAD1, SDC4, SDCBP2, SDCCAG8, SDE2, SDF2, SDF2L1, SDHAF3, SDR16C5, SDSL, SEC11A, SEC11C, SEC14L1, SEC14L2, SEC14L5, SEC16B,
SEC22A, SEC22B, SEC22C, SEC23A, SEC23B, SEC23IP, SEC24C, SEC24D, SEC31A, SEC61A1, SEC61B, SEC61G, SEC62, SEC63, SECISBP2, SECISBP2L, SECTM1, SEH1L, SEL1L, SEL1L3, SELENOH, SELENOI, SELENOP, SELENOW, SELL,
SELPLG, SEM1, SEMA3A, SEMA3B, SEMA3C, SEMA3F, SEMA4B, SEMA4D, SEMA4F, SEMA4G, SEMA6A, SENP1, SENP5, SENP7, SEPTIN1, SEPTIN10, SEPTIN2, SEPTIN7, SEPTIN8, SEPTIN9, SERAC1, SERBP1, SERF2, SERGEF, SERINC2,
SERINC3, SERINC4, SERINC5, SERPINI1, SERTAD2, SERTAD3, SESN1, SESN2, SESN3, SET, SETD1A, SETD1B, SETD2, SETD3, SETD4, SETD5, SETD6, SETD7, SETD9, SETDB1, SETDB2, SETMAR, SEZ6L2, SF1, SF3A1,
SF3A2, SF3A3, SF3B2, SF3B3, SF3B4, SF3B5, SFN, SFPQ, SFR1, SFRP4, SFSWAP, SFT2D2, SFT2D3, SFTA2, SFXN2, SFXN4, SFXN5, SGF29, SGK2, SGK3, SGMS1, SGO1, SGO2, SGPP1, SGPP2,
SGSM1, SGSM3, SGTA, SH2B1, SH2B3, SH2D1B, SH2D2A, SH2D3C, SH2D4A, SH2D5, SH2D6, SH2D7, SH3BGR, SH3BGRL, SH3BGRL2, SH3BP1, SH3BP2, SH3BP5, SH3BP5L, SH3D19, SH3GL1, SH3GLB1, SH3RF2, SH3TC1, SH3TC2,
SH3YL1, SHARPIN, SHB, SHBG, SHC4, SHCBP1, SHD, SHF, SHFL, SHH, SHKBP1, SHLD1, SHLD2, SHLD3, SHMT1, SHOC2, SHOX2, SHPK, SHPRH, SHROOM3, SIAE, SIAH1, SIAH2, SIDT1, SIDT2,
SIGLEC9, SIGMAR1, SIKE1, SIL1, SIM2, SIN3A, SINHCAF, SIPA1L1, SIPA1L3, SIRT3, SIRT4, SIRT5, SIRT6, SIVA1, SIX5, SKA1, SKA2, SKA3, SKAP2, SKIC2, SKIC8, SKIL, SKP1, SKP2, SLAIN2,
SLBP, SLC10A7, SLC11A2, SLC12A4, SLC12A6, SLC12A8, SLC12A9, SLC15A4, SLC16A1, SLC16A10, SLC16A13, SLC16A14, SLC16A3, SLC17A5, SLC17A7, SLC19A2, SLC1A3, SLC1A5, SLC22A23, SLC22A4, SLC22A5, SLC22A7, SLC23A1, SLC24A1, SLC25A11,
SLC25A12, SLC25A13, SLC25A16, SLC25A19, SLC25A20, SLC25A21, SLC25A23, SLC25A24, SLC25A25, SLC25A26, SLC25A27, SLC25A28, SLC25A29, SLC25A3, SLC25A32, SLC25A35, SLC25A36, SLC25A37, SLC25A39, SLC25A4, SLC25A40, SLC25A44, SLC25A45, SLC25A46, SLC25A5,
SLC25A51, SLC25A6, SLC26A11, SLC26A2, SLC26A6, SLC27A3, SLC28A1, SLC29A1, SLC29A3, SLC29A4, SLC2A1, SLC2A13, SLC2A4, SLC2A8, SLC30A1, SLC30A10, SLC30A5, SLC30A6, SLC30A7, SLC30A9, SLC31A1, SLC33A1, SLC35A1, SLC35A2, SLC35A3,
SLC35A4, SLC35A5, SLC35B1, SLC35B3, SLC35B4, SLC35E1, SLC35E4, SLC35F5, SLC35G1, SLC35H1, SLC36A1, SLC36A4, SLC37A3, SLC38A1, SLC38A10, SLC38A11, SLC38A12, SLC38A6, SLC38A7, SLC38A9, SLC39A1, SLC39A10, SLC39A11, SLC39A13, SLC39A14,
SLC39A3, SLC39A4, SLC39A6, SLC39A7, SLC39A8, SLC39A9, SLC3A2, SLC41A1, SLC41A2, SLC43A1, SLC43A2, SLC44A1, SLC44A2, SLC44A4, SLC46A1, SLC4A11, SLC4A1AP, SLC4A2, SLC4A8, SLC50A1, SLC52A3, SLC5A1, SLC5A2, SLC5A6, SLC5A8,
SLC60A1, SLC60A2, SLC61A1, SLC66A2, SLC67A1-AS, SLC67A2, SLC6A20, SLC6A6, SLC7A6, SLC7A6OS, SLC7A7, SLC7A8, SLC8A2, SLC8B1, SLC9A1, SLC9A5, SLC9A6, SLC9B1, SLC9B2, SLCO2B1, SLCO3A1, SLCO5A1, SLF1, SLFN12, SLIRP,
SLIRP-OT1, SLITRK3, SLK, SLMAP, SLPI, SLTM, SLU7, SLX4, SLX4IP, SLX9, SMAD1, SMAD3, SMAD6, SMAD7, SMAGP, SMAP1, SMAP2, SMARCA2, SMARCA4, SMARCA5, SMARCAD1, SMARCAL1, SMARCC1, SMARCD1, SMARCD2,
SMARCD3, SMC1A, SMC1B, SMC2, SMC3, SMC4, SMC5, SMCHD1, SMCO4, SMCR8, SMG1, SMG5, SMG8, SMIM12, SMIM13, SMIM14, SMIM15, SMIM20, SMIM26, SMIM30, SMIM31, SMIM7, SMNDC1, SMPD1, SMPD2,
SMPD3, SMPD4, SMPDL3A, SMPDL3B, SMS, SMTN, SMU1, SMUG1, SMURF1, SMYD2, SMYD3, SMYD4, SMYD5, SNAI1, SNAP23, SNAP29, SNAP47, SNAPC3, SNAPIN, SNED1, SNF8, SNIP1, SNORC, SNRNP200, SNRNP25,
SNRNP27, SNRNP40, SNRNP48, SNRNP70, SNRPA, SNRPB, SNRPB2, SNRPC, SNRPD1, SNRPD2, SNRPD3, SNRPE, SNRPF, SNRPG, SNTA1, SNTB2, SNU13, SNUPN, SNW1, SNX1, SNX10, SNX12, SNX14, SNX16, SNX17,
SNX18, SNX19, SNX2, SNX24, SNX27, SNX29, SNX3, SNX30, SNX33, SNX4, SNX5, SNX7, SNX8, SOAT1, SOCS1, SOCS2, SOCS3, SOCS5, SOCS7, SOD1, SOD2, SOD3, SORBS1, SORBS2, SORBS3,
SORL1, SOS1, SOS2, SOWAHA, SOWAHC, SOX14, SOX2, SOX6, SOX7, SOX9, SP1, SP100, SP110, SP140L, SP2, SP3, SP7, SP8, SPA17, SPACA3, SPACA4, SPACA5, SPAG1, SPAG16, SPAG4,
SPAG5, SPAST, SPATA13, SPATA17, SPATA20, SPATA24, SPATA33, SPATA4, SPATA7, SPATS2L, SPC24, SPC25, SPCS2, SPDL1, SPECC1, SPECC1L, SPEF1, SPEG, SPESP1, SPG11, SPG21, SPG7, SPHK1, SPHK2, SPICE1,
SPIN1, SPINK4, SPINK5, SPINT1, SPINT2, SPIRE2, SPMIP3, SPNS1, SPOCD1, SPON1, SPOP, SPOPL, SPPL2B, SPPL3, SPR, SPRED1, SPRED2, SPRING, SPRY1, SPRY2, SPRYD7, SPSB1, SPSB3, SPTAN1, SPTB,
SPTBN1, SPTBN4, SPTLC3, SPTSSB, SPTY2D1, SQLE, SQSTM1, SRA1, SRBD1, SRC, SRCAP, SRCIN1, SRD5A3, SREBF1, SREBF2, SREK1IP1, SRF, SRFBP1, SRGAP1, SRGAP2, SRGAP3, SRI, SRP14, SRP19, SRP68,
SRP72, SRP9, SRPK1, SRPK2, SRPRA, SRPRB, SRRD, SRRM1, SRRM2, SRRT, SRSF1, SRSF10, SRSF11, SRSF2, SRSF3, SRSF4, SRSF5, SRSF7, SRSF8, SRXN1, SS18, SS18L2, SSB, SSBP1, SSBP2,
SSBP4, SSC4D, SSH2, SSR1, SSR2, SSR3, SSR4, SSRP1, SSTR5, SSU72, ST13, ST20, ST3GAL2, ST3GAL5, ST6GAL1, ST6GAL2, ST6GALNAC3, ST6GALNAC6, ST7, STAG1, STAM, STAP2, STARD10, STARD13, STARD4,
STARD5, STARD6, STARD7, STARD9, STAT1, STAT3, STAT5B, STAT6, STAU1, STAU2, STC2, STEAP1, STEAP2, STIL, STIM2, STING1, STIP1, STK10, STK11IP, STK17A, STK17B, STK26, STK31, STK32C, STK35,
STK36, STK38L, STK4, STK40, STMN3, STN1, STOML1, STOML2, STON2, STOX1, STPG1, STPG4, STRA6, STRADA, STRADB, STRBP, STRIP1, STRIP2, STRN, STRN3, STT3B, STUB1, STX12, STX16, STX16-NPEPL1,
STX1B, STX3, STX4, STX6, STX7, STX8, STXBP1, STXBP2, STXBP3, STXBP4, STXBP5L, STYX, STYXL1, SUB1, SUCLA2, SUCLG1, SUDS3, SUGCT, SUGP1, SUGP2, SULF2, SULT1C2, SULT2B1, SULT6B1, SUMF2,
SUMO2, SUMO3, SUN1, SUOX, SUPT3H, SUPT4H1, SUPT5H, SUPT6H, SUPT7L, SUPV3L1, SURF1, SURF2, SUSD1, SUSD6, SUV39H2, SUZ12, SVBP, SVIL, SVIP, SVOP, SWI5, SWSAP1, SWT1, SYAP1, SYBU,
SYCE1L, SYCE2, SYCE3, SYDE1, SYDE2, SYF2, SYMPK, SYN1, SYNCRIP, SYNGR1, SYNGR3, SYNGR4, SYNJ1, SYNJ2BP, SYNJ2BP-COX16, SYP, SYT1, SYT17, SYT3, SYT7, SYT8, SYTL1, SYTL5, SZRD1, SZT2,
TAB1, TAB3, TACC2, TACC3, TACO1, TADA1, TADA2B, TADA3, TAF1, TAF10, TAF11, TAF13, TAF1A, TAF1D, TAF2, TAF3, TAF5, TAF6L, TAF7, TAF8, TAL1, TAMM41, TANC1, TANGO6, TAOK1,
TAOK2, TAOK3, TAPT1, TARBP1, TARBP2, TARDBP, TARS2, TAS1R1, TAS2R14, TASOR, TASOR2, TASP1, TATDN2, TAX1BP1, TAX1BP3, TBC1D1, TBC1D10A, TBC1D10B, TBC1D15, TBC1D17, TBC1D19, TBC1D2, TBC1D22A, TBC1D22B, TBC1D23,
TBC1D2B, TBC1D30, TBC1D31, TBC1D32, TBC1D4, TBC1D5, TBC1D7, TBC1D8, TBC1D8B, TBC1D9, TBCA, TBCC, TBCCD1, TBCE, TBCEL, TBK1, TBL1X, TBL1XR1, TBL3, TBPL1, TBX6, TBXAS1, TCEA1, TCEA2, TCEAL1,
TCEANC, TCEANC2, TCERG1, TCF12, TCF25, TCF3, TCF7L1, TCF7L2, TCHP, TCP1, TCP11L1, TCP11L2, TCTA, TCTN1, TCTN3, TDG, TDP1, TDP2, TDRD3, TDRKH, TEAD4, TEC, TECPR1, TECPR2, TECR,
TEDC1, TEDC2, TEF, TEFM, TENM3, TENT2, TENT4A, TEP1, TERF1, TERF2, TESC, TESK1, TESK2, TEX2, TEX261, TEX264, TEX38, TEX9, TFAP2A, TFAP4, TFB1M, TFCP2, TFCP2L1, TFE3, TFEB,
TFG, TFIP11, TFPT, TFR2, TFRC, TGFA, TGFB1I1, TGFB2, TGFB3, TGFBR3L, TGFBRAP1, TGIF1, TGM2, TGOLN2, TGS1, THADA, THAP1, THAP10, THAP11, THAP2, THAP7, THAP8, THAP9, THBS1, THBS3,
THEM4, THG1L, THNSL1, THOC1, THOC2, THOC5, THRAP3, THRB, THSD4, THTPA, THUMPD1, THUMPD3, THYN1, TIAL1, TICAM1, TICAM2, TIFA, TIGD1, TIGD2, TIGD3, TIMM10B, TIMM13, TIMM17A, TIMM17B, TIMM21,
TIMM22, TIMM23, TIMM23B, TIMM50, TIMM8A, TIMM9, TIMMDC1, TIMP1, TINAGL1, TINF2, TIPARP, TIPE1, TIPIN, TIPRL, TJAP1, TJP1, TJP3, TK2, TKFC, TKT, TLCD1, TLCD2, TLDC2, TLE1, TLE3,
TLE4, TLE5, TLK1, TLK2, TLN1, TLN2, TM2D1, TM2D2, TM2D3, TM4SF20, TM4SF4, TM4SF5, TM7SF2, TM7SF3, TM9SF1, TM9SF3, TM9SF4, TMA16, TMA7, TMBIM1, TMC1, TMC4, TMC6, TMC7, TMCC1,
TMCC2, TMCC3, TMCO1, TMCO4, TMCO6, TMED1, TMED2, TMED4, TMED7, TMED8, TMED9, TMEM101, TMEM102, TMEM106C, TMEM107, TMEM109, TMEM11, TMEM115, TMEM116, TMEM117, TMEM120A, TMEM123, TMEM125, TMEM126A, TMEM126B,
TMEM127, TMEM128, TMEM129, TMEM132A, TMEM132D, TMEM134, TMEM138, TMEM139, TMEM140, TMEM143, TMEM144, TMEM145, TMEM14A, TMEM14B, TMEM150A, TMEM150B, TMEM160, TMEM161A, TMEM161B, TMEM164, TMEM165, TMEM167A, TMEM167B, TMEM169, TMEM17,
TMEM170A, TMEM177, TMEM179B, TMEM18, TMEM181, TMEM182, TMEM183A, TMEM184A, TMEM185B, TMEM186, TMEM192, TMEM198, TMEM200B, TMEM205, TMEM208, TMEM209, TMEM213, TMEM216, TMEM217, TMEM218, TMEM219, TMEM222, TMEM229B, TMEM231, TMEM232,
TMEM234, TMEM238L, TMEM242, TMEM245, TMEM248, TMEM25, TMEM253, TMEM256, TMEM256-PLSCR3, TMEM258, TMEM259, TMEM260, TMEM267, TMEM273, TMEM33, TMEM35B, TMEM38A, TMEM39A, TMEM39B, TMEM41A, TMEM41B, TMEM43, TMEM44, TMEM50B, TMEM52,
TMEM54, TMEM59, TMEM60, TMEM62, TMEM63A, TMEM63B, TMEM65, TMEM69, TMEM70, TMEM79, TMEM80, TMEM82, TMEM87B, TMEM8B, TMEM9, TMEM91, TMEM94, TMEM97, TMEM9B, TMF1, TMOD3, TMPO, TMPPE, TMPRSS2, TMPRSS4,
TMPRSS6, TMPRSS9, TMSB10, TMT1B, TMTC2, TMTC3, TMTC4, TMX2, TMX3, TMX4, TNFAIP1, TNFAIP8, TNFRSF10B, TNFRSF10C, TNFRSF14, TNFRSF18, TNFRSF19, TNFRSF21, TNFSF12, TNFSF15, TNIP1, TNK2, TNKS2, TNNI3K, TNNT1,
TNPO1, TNPO3, TNRC6B, TNRC6C, TNS1, TNS4, TOB1, TOB2, TOE1, TOGARAM1, TOGARAM2, TOLLIP, TOM1, TOM1L2, TOMM20, TOMM20L, TOMM22, TOMM40, TOMM40L, TOMM5, TOMM6, TOMM7, TOMM70, TONSL, TOP1,
TOP2A, TOP3A, TOP3B, TOP6BL, TOPBP1, TOPORS, TOR1AIP1, TOR1AIP2, TOR2A, TOR3A, TOR4A, TOX4, TP53, TP53BP1, TP53BP2, TP53I13, TP53I3, TP53INP2, TP53RK, TPD52, TPD52L1, TPD52L2, TPGS1, TPH2, TPK1,
TPM1, TPM3, TPM4, TPMT, TPP1, TPP2, TPR, TPRA1, TPRG1, TPRKB, TPRN, TPST2, TPT1, TPX2, TRABD2A, TRAF2, TRAF3IP2, TRAF3IP3, TRAF4, TRAF5, TRAF7, TRAFD1, TRAIP, TRAJ40, TRAJ7,
TRAK1, TRAK2, TRAM1L1, TRANK1, TRAPPC1, TRAPPC13, TRAPPC14, TRAPPC2, TRAPPC2B, TRAPPC2L, TRAPPC3, TRAPPC4, TRAPPC6A, TRAPPC6B, TRAPPC8, TRAPPC9, TREX1, TRIAP1, TRIB1, TRIB2, TRIB3, TRIM11, TRIM14, TRIM15, TRIM2,
TRIM23, TRIM24, TRIM25, TRIM28, TRIM29, TRIM32, TRIM33, TRIM35, TRIM36, TRIM37, TRIM39, TRIM4, TRIM40, TRIM41, TRIM44, TRIM45, TRIM47, TRIM5, TRIM52, TRIM59, TRIM63, TRIM67, TRIM69, TRIO, TRIP10,
TRIP11, TRIP12, TRIP4, TRIP6, TRIR, TRIT1, TRMO, TRMT1, TRMT10A, TRMT10B, TRMT10C, TRMT11, TRMT13, TRMT1L, TRMT44, TRMT5, TRMT6, TRMT61B, TRNAU1AP, TROAP, TRPM4, TRPM6, TRPM7, TRPT1, TRPV4,
TRUB1, TRUB2, TSACC, TSC1, TSC2, TSC22D1, TSC22D2, TSC22D3, TSC22D4, TSEN34, TSEN54, TSFM, TSG101, TSGA10, TSHZ1, TSLIG1, TSLIG2, TSLIG3B, TSLIG3C, TSLP, TSN, TSNAX, TSNAX-DISC1, TSNAXIP1, TSPAN1,
TSPAN14, TSPAN15, TSPAN2, TSPAN3, TSPAN31, TSPAN33, TSPAN5, TSPAN9, TSPO, TSPYL4, TSR2, TSSC4, TSSK3, TSSK6, TST, TSTD1, TSTD2, TSTD3P, TTBK1, TTBK2, TTC1, TTC12, TTC13, TTC14, TTC16,
TTC21A, TTC21B, TTC22, TTC23, TTC27, TTC33, TTC5, TTC6, TTC8, TTC9, TTC9C, TTF2, TTI1, TTI2, TTK, TTL, TTLL11, TTLL12, TTLL4, TTLL9, TTYH2, TTYH3, TUBA1A, TUBA1C, TUBA4A,
TUBB, TUBB4B, TUBE1, TUBG2, TUBGCP2, TUBGCP3, TUBGCP5, TUBGCP6, TUFM, TUFT1, TULP2, TULP3, TUSC2, TUT7, TWF2, TWNK, TWSG1, TXK, TXLNA, TXLNG, TXN2, TXNDC11, TXNDC12, TXNDC15, TXNDC16,
TXNDC17, TXNDC9, TXNIP, TXNL1, TXNL4B, TXNRD1, TYK2, TYMP, TYMS, TYSND1, TYW1B, TYW2, TYW3, TZMP1, U2AF2, U2SURP, UACA, UAP1, UBA1, UBA3, UBA5, UBA52, UBA6, UBA7, UBAC1,
UBALD1, UBALD2, UBB, UBC, UBE2B, UBE2C, UBE2D2, UBE2D3, UBE2D4, UBE2E2, UBE2E3, UBE2F, UBE2F-SCLY, UBE2H, UBE2I, UBE2K, UBE2L3, UBE2L6, UBE2M, UBE2N, UBE2O, UBE2Q1, UBE2Q2, UBE2R2, UBE2V1,
UBE2V2, UBE2W, UBE2Z, UBE3A, UBE3B, UBE3C, UBE4A, UBE4B, UBFD1, UBIAD1, UBL3, UBL5, UBN2, UBOX5, UBP1, UBQLN1, UBQLN2, UBQLN4, UBR1, UBR2, UBR3, UBR4, UBR7, UBTD1, UBXN1,
UBXN11, UBXN2A, UBXN4, UBXN6, UBXN7, UCHL3, UCKL1, UCP2, UFC1, UFD1, UFL1, UFM1, UFSP2, UGCG, UGDH, UGGT1, UGP2, UGT1A1, UGT1A6, UGT2B7, UGT8, UHMK1, UHRF2, UIMC1, ULBP3,
ULK3, ULK4, UMPS, UNC119B, UNC13D, UNC50, UNC93B1, UNK, UPF1, UPF3A, UPF3B, UPP1, UPP2, UPRT, UQCC1, UQCC4, UQCC5, UQCC6, UQCR10, UQCR11, UQCRC1, UQCRC2, UQCRH, UQCRQ, URB1,
URB2, URGCP, URGCP-MRPS24, UROD, UROS, USB1, USE1, USF1, USF2, USF3, USO1, USP1, USP11, USP13, USP18, USP2, USP21, USP22, USP24, USP3, USP30, USP31, USP34, USP35, USP38,
USP39, USP4, USP40, USP42, USP45, USP47, USP48, USP53, USP54, USP6NL, USP8, USP9X, USPL1, UST, UTP11, UTP14A, UTP18, UTP20, UTP23, UTP25, UTP4, UTS2B, UVRAG, UVSSA, UXS1,
VAC14, VAMP3, VAMP4, VAMP7, VAMP8, VAPA, VARS2, VASH2, VASP, VCF1, VCF2, VCP, VCPIP1, VDAC1, VDAC2, VDAC3, VDR, VEGFA, VEZF1, VEZT, VGF, VGLL3, VGLL4, VHL, VIL1,
VILL, VIM, VIPAS39, VIPR1, VIRMA, VMA12, VMA22, VMP1, VPS11, VPS13B, VPS13C, VPS16, VPS25, VPS26B, VPS26C, VPS28, VPS29, VPS33A, VPS33B, VPS35L, VPS37A, VPS37B, VPS37C, VPS37D, VPS41,
VPS45, VPS50, VPS52, VPS53, VPS72, VPS8, VRK1, VRK2, VRTN, VSIG10, VSIG8, VSIR, VSNL1, VSTM2L, VTA1, VTI1B, VTN, VWA3B, VWA7, VWDE, WAC, WARS1, WASF1, WASHC3, WASHC4,
WASL, WBP1, WBP11, WBP1L, WBP2, WBP4, WDCP, WDFY1, WDFY2, WDFY3, WDPCP, WDR11, WDR12, WDR13, WDR19, WDR20, WDR25, WDR27, WDR31, WDR33, WDR35, WDR36, WDR37, WDR38, WDR4,
WDR43, WDR44, WDR45, WDR46, WDR48, WDR5, WDR53, WDR59, WDR6, WDR62, WDR7, WDR73, WDR77, WDR81, WDR82, WDR83, WDR83OS, WDR87, WDR91, WDR93, WDSUB1, WDTC1, WEE1, WFDC3, WHAMM,
WIPF2, WIPI1, WIZ, WNK1, WNT10A, WNT11, WNT2B, WNT5B, WRAP53, WRNIP1, WSB1, WSB2, WSCD1, WTAP, WWC1, WWOX, WWP1, WWP2, XAB2, XIAP, XKR9, XKRX, XPC, XPNPEP1, XPNPEP3,
XPO1, XPO4, XPO6, XPOT, XPR1, XRCC1, XRCC4, XRCC5, XRN1, XRN2, XRRA1, XYLT2, YAE1, YAP1, YARS1, YBEY, YBX1, YBX2, YBX3, YDJC, YES1, YIPF3, YIPF5, YIPF6, YJU2,
YJU2B, YLPM1, YME1L1, YOD1, YPEL4, YPEL5, YTHDC1, YTHDC2, YTHDF2, YWHAB, YWHAE, YWHAG, YWHAH, YWHAQ, ZBED1, ZBED11, ZBED8, ZBED8L, ZBTB1, ZBTB10, ZBTB14, ZBTB17, ZBTB18, ZBTB20, ZBTB21,
ZBTB22, ZBTB25, ZBTB3, ZBTB35, ZBTB37, ZBTB4, ZBTB41, ZBTB45, ZBTB49, ZBTB7B, ZBTB7C, ZBTB8A, ZBTB8B, ZC2HC1A, ZC2HC1C, ZC3H12A, ZC3H12D, ZC3H13, ZC3H14, ZC3H15, ZC3H4, ZC3H6, ZC3H7A, ZC3H7B, ZC3HC1,
ZCCHC14, ZCCHC17, ZCCHC2, ZCCHC24, ZCCHC4, ZCCHC7, ZCCHC8, ZCCHC9, ZCRB1, ZCWPW1, ZCWPW2, ZDHHC1, ZDHHC12, ZDHHC13, ZDHHC16, ZDHHC17, ZDHHC18, ZDHHC24, ZDHHC3, ZDHHC4, ZDHHC7, ZDHHC9, ZEB1, ZER1, ZFAND1,
ZFAND2A, ZFAND2B, ZFAND4, ZFAND5, ZFAND6, ZFAT, ZFC3H1, ZFHX2, ZFP1, ZFP36L1, ZFP37, ZFP62, ZFP64, ZFP90, ZFPL1, ZFY, ZFYVE1, ZFYVE19, ZFYVE26, ZFYVE28, ZGRF1, ZKSCAN1, ZKSCAN2, ZKSCAN3, ZKSCAN5,
ZKSCAN8, ZMAT2, ZMAT5, ZMYM1, ZMYM2, ZMYM3, ZMYM4, ZMYM5, ZMYM6, ZMYND10, ZMYND12, ZMYND8, ZNF106, ZNF107, ZNF117, ZNF12, ZNF121, ZNF133, ZNF136, ZNF138, ZNF14, ZNF142, ZNF146, ZNF148, ZNF160,
ZNF165, ZNF169, ZNF17, ZNF174, ZNF175, ZNF18, ZNF181, ZNF182, ZNF184, ZNF189, ZNF19, ZNF197, ZNF2, ZNF20, ZNF200, ZNF205, ZNF211, ZNF212, ZNF213, ZNF217, ZNF219, ZNF224, ZNF225, ZNF226, ZNF227,
ZNF23, ZNF230, ZNF232, ZNF235, ZNF236, ZNF248, ZNF25, ZNF250, ZNF251, ZNF26, ZNF263, ZNF266, ZNF273, ZNF274, ZNF276, ZNF277, ZNF28, ZNF280C, ZNF280D, ZNF282, ZNF283, ZNF286A, ZNF286B, ZNF287, ZNF3,
ZNF30, ZNF302, ZNF316, ZNF317, ZNF32, ZNF320, ZNF322, ZNF324B, ZNF331, ZNF335, ZNF337, ZNF33A, ZNF33B, ZNF34, ZNF346, ZNF35, ZNF350, ZNF354A, ZNF354B, ZNF358, ZNF37A, ZNF383, ZNF384, ZNF385A, ZNF391,
ZNF395, ZNF396, ZNF398, ZNF408, ZNF41, ZNF410, ZNF414, ZNF417, ZNF420, ZNF425, ZNF426, ZNF432, ZNF438, ZNF44, ZNF440, ZNF441, ZNF442, ZNF443, ZNF444, ZNF445, ZNF45, ZNF451, ZNF460, ZNF467, ZNF468,
ZNF48, ZNF484, ZNF488, ZNF490, ZNF496, ZNF497, ZNF500, ZNF501, ZNF502, ZNF507, ZNF510, ZNF512, ZNF514, ZNF516, ZNF518A, ZNF524, ZNF526, ZNF544, ZNF552, ZNF554, ZNF555, ZNF557, ZNF561, ZNF562, ZNF563,
ZNF564, ZNF565, ZNF57, ZNF572, ZNF575, ZNF579, ZNF580, ZNF581, ZNF584, ZNF585A, ZNF585B, ZNF586, ZNF587, ZNF587B, ZNF589, ZNF592, ZNF593, ZNF599, ZNF600, ZNF608, ZNF609, ZNF611, ZNF614, ZNF615, ZNF621,
ZNF623, ZNF627, ZNF628, ZNF629, ZNF639, ZNF641, ZNF644, ZNF646, ZNF649, ZNF653, ZNF668, ZNF670, ZNF670-ZNF695, ZNF672, ZNF674, ZNF680, ZNF684, ZNF689, ZNF691, ZNF692, ZNF697, ZNF699, ZNF700, ZNF701, ZNF704,
ZNF706, ZNF707, ZNF709, ZNF711, ZNF721, ZNF74, ZNF740, ZNF749, ZNF76, ZNF764, ZNF765, ZNF768, ZNF77, ZNF770, ZNF771, ZNF774, ZNF775, ZNF778, ZNF780A, ZNF780B, ZNF782, ZNF786, ZNF787, ZNF791, ZNF792,
ZNF799, ZNF8, ZNF800, ZNF805, ZNF808, ZNF821, ZNF823, ZNF827, ZNF837, ZNF839, ZNF843, ZNF845, ZNF852, ZNF860, ZNF862, ZNF865, ZNF878, ZNF92, ZNF93, ZNFX1, ZNHIT1, ZNHIT2, ZNHIT3, ZNRD2, ZNRF1,
ZNRF2, ZP3, ZRANB2, ZRANB3, ZSCAN12, ZSCAN16, ZSCAN2, ZSCAN20, ZSCAN21, ZSCAN25, ZSCAN26, ZSCAN30, ZSCAN31, ZSCAN32, ZSCAN9, ZSWIM1, ZSWIM3, ZSWIM4, ZSWIM6, ZSWIM8, ZSWIM9, ZUP1, ZW10, ZWILCH, ZWINT,
ZXDC, ZYX, ZZZ3
